Set: myoblast fusion
Species: Homo sapiens
Database: Harmonizome dataset GO Biological Process Annotations 2015
Description: A process in which non-proliferating myoblasts fuse to existing fibers or to myotubes to form new fibers. A myoblast is a mononucleate cell type that, by fusion with other myoblasts, gives rise to the myotubes that eventually develop into skeletal muscle fibers. (Gene Ontology, GO_0007520)
Link: http://amigo.geneontology.org/amigo/term/GO:0007520
Set type: biological process

Genes (18):
- PITX2 (paired like homeodomain 2)
- ADAM12 (ADAM metallopeptidase domain 12)
- MYMK (myomaker, myoblast fusion factor)
- GSK3B (glycogen synthase kinase 3 beta)
- NPHS1 (NPHS1 adhesion molecule, nephrin)
- CAPN2 (calpain 2)
- TANC1 (tetratricopeptide repeat, ankyrin repeat and coiled-coil containing 1)
- NOS1 (nitric oxide synthase 1)
- CAV3 (caveolin 3)
- KCNH1 (potassium voltage-gated channel subfamily H member 1)
- CACNA1S (calcium voltage-gated channel subunit alpha1 S)
- MYOF (myoferlin)
- DYRK1B (dual specificity tyrosine phosphorylation regulated kinase 1B)
- NEO1 (neogenin 1)
- CACNA1H (calcium voltage-gated channel subunit alpha1 H)
- CDON (cell adhesion associated, oncogene regulated)
- MYH9 (myosin heavy chain 9)
- WNT1 (Wnt family member 1)
